Organism: Homo sapiens
Source: CellMarker 2.0
Tissue: Myenteric plexus
Condition: normal

Marker genes (3):
- ELAVL4 (ELAV like RNA binding protein 4): experiment (PMID 33010250)
- NFASC (neurofascin): reported as NF; experiment (PMID 33010250)
- PENK (proenkephalin): experiment (PMID 33010250)

Cell type: Enteric neuron, Myenteric plexus
Papers: Combinatorial Transcriptional Profiling of Mouse and Human Enteric Neurons Identifies Shared and Disparate Subtypes In Situ. Gastroenterology 2020 (PMID 33010250)
